fibrochondrogenesis 2
Mus musculus, Alliance of Genome Resources disease annotations

A fibrochondrogenesis that has material basis in homozygous or heterozygous mutation in the COL11A2 gene on chromosome 6p21.3.

Identifier: DOID:0080673
Synonyms: FBCG2
Parent terms: is a autosomal dominant disease; is a autosomal recessive disease; is a fibrochondrogenesis
Evidence codes: IEA electronic annotation

Associated genes (1):
- Col11a2 (collagen, type XI, alpha 2): implicated via orthology, IEA based on COL11A2 (Hsa)
